Organism: Rattus norvegicus
Source: Alliance of Genome Resources disease annotations
Evidence codes: IEA electronic annotation

Associated genes (30):
- Adipoq (adiponectin, C1Q and collagen domain containing): marker via orthology, IEA based on ADIPOQ (Hsa)
- Ager (advanced glycosylation end product-specific receptor): marker via orthology, IEA based on AGER (Hsa)
- Btnl2 (butyrophilin-like 2): implicated via orthology, IEA based on BTNL2 (Hsa)
- Ccr2 (C-C motif chemokine receptor 2): implicated via orthology, IEA based on CCR2 (Hsa)
- Ccr5 (C-C motif chemokine receptor 5): implicated via orthology, IEA based on CCR5 (Hsa)
- Cd40 (CD40 molecule): implicated via orthology, IEA based on CD40 (Hsa)
- Cd40lg (CD40 ligand): implicated via orthology, IEA based on CD40LG (Hsa)
- Clu (clusterin): marker via orthology, IEA based on CLU (Hsa)
- Crp (C-reactive protein): implicated via orthology, IEA based on CRP (Hsa)
- Flt1 (Fms related receptor tyrosine kinase 1): marker via orthology, IEA based on FLT1 (Hsa)
- Hmgb1 (high mobility group box 1): marker via orthology, IEA based on HMGB1 (Hsa)
- Hmgb1-ps33 (high-mobility group box 1, pseudogene 33): marker via orthology, IEA based on HMGB1 (Hsa)
- Hmgb1-ps34 (high mobility group box 1, pseudogene 34): marker via orthology, IEA based on HMGB1 (Hsa)
- Hmgb1-ps8 (high-mobility group box 1, pseudogene 8): marker via orthology, IEA based on HMGB1 (Hsa)
- Hmgb1l2 (high mobility group box 1 like 2): marker via orthology, IEA based on HMGB1 (Hsa)
- Hmgb1l5 (high mobility group box 1 like 5): marker via orthology, IEA based on HMGB1 (Hsa)
- Hmox1 (heme oxygenase 1): implicated via orthology, IEA based on HMOX1 (Hsa)
- Hp (haptoglobin): marker via orthology, IEA based on HP (Hsa)
- Hspa1a (heat shock protein family A (Hsp70) member 1A): implicated via orthology, IEA based on HSPA1A (Hsa)
- Hspa1l (heat shock protein family A (Hsp70) member 1 like): implicated via orthology, IEA based on HSPA1L (Hsa)
- Il18 (interleukin 18): implicated via orthology, IEA based on IL18 (Hsa) | marker via orthology, IEA based on IL18 (Hsa)
- Il1b (interleukin 1 beta): marker via orthology, IEA based on IL1B (Hsa)
- Mbl2 (mannose binding lectin 2): implicated via orthology, IEA based on MBL2 (Hsa)
- Mmp9 (matrix metallopeptidase 9): marker via orthology, IEA based on MMP9 (Hsa)
- Nppb (natriuretic peptide B): marker via orthology, IEA based on NPPB (Hsa)
- Selp (selectin P): marker via orthology, IEA based on SELP (Hsa)
- Timp1 (TIMP metallopeptidase inhibitor 1): marker via orthology, IEA based on TIMP1 (Hsa)
- Tlr4 (toll-like receptor 4): marker via orthology, IEA based on TLR4 (Hsa)
- Tnf (tumor necrosis factor): implicated via orthology, IEA based on TNF (Hsa)
- Vegfa (vascular endothelial growth factor A): implicated via orthology, IEA based on VEGFA (Hsa)

Disease: Kawasaki disease
A lymphadenitis characterized by swelling of cervical lymph nodes in infants and young children and inflammation of medium-sized blood vessels and that symptoms of fever, congestion of ocular conjunctivae, reddening of lips, reddening of oral cavity, protuberance of tongue papillae and edema of extremities.
Identifier: DOID:13378
Synonyms: acute febrile MCLS; acute febrile mucocutaneous lymph node syndrome; infantile polyarteritis; Kawasaki's disease; Kawasaki syndrome; KD
Parent terms: is a lymphadenitis; is a syndrome; is a vasculitis; is a vascular skin disease
